# choline binding

Organism: Bos taurus
Source: Gene Ontology annotations
Aspect: molecular function
Evidence codes: IEA electronic annotation

Binding to choline, the amine 2-hydroxy-N,N,N-trimethylethanaminium.

Genes annotated directly (1):
- LOC509034 (heme transporter FLVCR2): enables, IEA

Identifier: GO:0033265
Parent terms: is a cation binding
